Organism: Homo sapiens
Source: Harmonizome dataset InterPro Predicted Protein Domain Annotations
Set type: protein domain
Association: protein-protein domain associations by sequence similarity to domain signatures
Measurement: association by computational motif search

Genes (11):
- DARS1 (aspartyl-tRNA synthetase 1)
- DARS2 (aspartyl-tRNA synthetase 2, mitochondrial)
- KARS1 (lysyl-tRNA synthetase 1)
- NABP1 (nucleic acid binding protein 1)
- NABP2 (nucleic acid binding protein 2)
- NARS1 (asparaginyl-tRNA synthetase 1)
- NARS2 (asparaginyl-tRNA synthetase 2, mitochondrial)
- RPA1 (replication protein A1)
- RPA2 (replication protein A2)
- RPA4 (replication protein A4)
- STN1 (STN1 subunit of CST complex)

Gene list: OB-fold nucleic acid binding domain, AA-tRNA synthetase-type
Link: https://www.ebi.ac.uk/interpro/entry/IPR004365
